GO term: regulation of cAMP-dependent protein kinase activity
Species: Homo sapiens
Database: Gene Ontology annotations
Description: Any process that modulates the frequency, rate or extent of cAMP-dependent protein kinase activity.
Identifier: GO:2000479
Synonyms: regulation of 3',5' cAMP-dependent protein kinase activity; regulation of 3',5'-cAMP-dependent protein kinase activity; regulation of adenosine 3',5'-cyclophosphate-dependent protein kinase activity; regulation of ATP:protein phosphotransferase (cAMP-dependent) activity; regulation of cAMP-dependent protein kinase, intrinsic catalyst activity; regulation of cyclic AMP-dependent protein kinase activity
Parent terms: is a regulation of protein serine/threonine kinase activity
Child terms with annotated genes: negative regulation of cAMP-dependent protein kinase activity (1); positive regulation of cAMP-dependent protein kinase activity (2)
Aspect: biological process
Evidence codes: IDA direct assay

Genes annotated directly (1):
- MST1 (macrophage stimulating 1): involved in, IDA PMID:19720831

Further genes annotated to more specific terms (3):
PKIA, RAPGEF2, SIRT1
